# termination of RNA polymerase II transcription, poly(A)-coupled

Organism: Schizosaccharomyces pombe
Source: Gene Ontology annotations
Aspect: biological process
Evidence codes: IBA biological aspect of ancestor; NAS non-traceable author statement

An RNA polymerase II transcription termination process in which cleavage and polyadenylylation of the mRNA 3' end are coupled to transcription termination.

Genes annotated directly (13):
- cft1 (mRNA processing protein Cft1): involved in, NAS PMID:33711009
- cft2 (mRNA processing protein Cft2): involved in, NAS PMID:33711009
- ctf1 (cleavage and polyadenylation specificity factor complex subunit Ctf1): involved in, NAS PMID:33711009
- dis2 (type 1 serine/threonine-protein phosphatase catalytic subunit Dis2): involved in, NAS PMID:33711009
- pcf11 (cleavage and polyadenylation specificity factor): involved in, IBA
- pfs2 (mRNA cleavage and polyadenylation specificity factor complex, WD repeat protein Pfs2): involved in, NAS PMID:33711009
- pla1 (mRNA cleavage and polyadenylation specificity factor poly(A) polymerase Pla1): involved in, NAS PMID:33711009
- ppn1 (cleavage and polyadenylation specificity factor complex-associated protein): involved in, NAS PMID:33711009
- pta1 (cleavage and polyadenylation specificity factor complex subunit Pta1): involved in, NAS PMID:33711009
- ssu72 (RNA polymerase II CTD phosphatase Ssu72): involved in, NAS PMID:33711009
- swd22 (Set1C-histone-H3K4 methyltransferase complex subunit Swd2): involved in, NAS PMID:33711009
- ysh1 (cleavage and polyadenylation specificity factor complex endoribonuclease subunit Ysh1): involved in, NAS PMID:33711009
- yth1 (cleavage and polyadenylation specificity factor complex subunit Yth1): involved in, NAS PMID:33711009

Complexes and other annotated entities (1):
- Cleavage and polyadenylation specificity factor complex: involved in, NAS PMID:33711009

Identifier: GO:0030846
Parent terms: is a termination of RNA polymerase II transcription
